glycogen storage disease I
Homo sapiens, DISEASES (Jensen lab), knowledge channel; confidence from 1 to 5

A glycogen storage disease that is characterized by severe hypoglycemia and hepatomegaly caused by the accumulation of glycogen. Affected individuals exhibit growth retardation, delayed puberty, lactic acidemia, hyperlipidemia, hyperuricemia, and in adults a high incidence of hepatic adenomas.

Identifier: DOID:0081329
Synonyms: deficiency of glucose-6-phosphatase; Gierke's disease; Gierke disease; glucose-6-phosphatase deficiencies; glucose-6-phosphatase deficiency; glucosephosphatase deficiencies
Parent terms: is a glycogen storage disease

Genes annotated directly (2):
- G6PC1 (glucose-6-phosphatase catalytic subunit 1): confidence 5, MedlinePlus
- SLC37A4 (solute carrier family 37 member 4): confidence 5, MedlinePlus
